Organism: Homo sapiens
Source: Human Phenotype Ontology gene annotations

Genes with this phenotype in their diseases (5):
- JAK3 (Janus kinase 3): T-B+NK- severe combined immunodeficiency due to JAK3 deficiency (ORPHA:35078, occasional)
- CIITA (class II major histocompatibility complex transactivator): Immunodeficiency by defective expression of MHC class II (ORPHA:572, occasional)
- RFXANK (regulatory factor X associated ankyrin containing protein): Immunodeficiency by defective expression of MHC class II (ORPHA:572, occasional)
- RFX5 (regulatory factor X5): Immunodeficiency by defective expression of MHC class II (ORPHA:572, occasional)
- RFXAP (regulatory factor X associated protein): Immunodeficiency by defective expression of MHC class II (ORPHA:572, occasional)

Phenotype: Acute otitis media
Acute otitis media is a short and generally painful infection of the middle ear.
Identifier: HP:0000371
Synonyms: Acute middle ear infection
Parent terms: is a Otitis media
